# EVI5

Organism: Homo sapiens
Source: Harmonizome dataset Pathway Commons Protein-Protein Interactions
Set type: interacting protein
Association: protein-protein associations from low-throughput or high-throughput protein-protein interaction data
Measurement: association by data aggregation

ecotropic viral integration site 5.  (NCBI Entrez Gene Database, 7813)

Genes (19):
- AURKB (aurora kinase B)
- BIRC5 (baculoviral IAP repeat containing 5)
- CEP170 (centrosomal protein 170)
- CLASP2 (cytoplasmic linker associated protein 2)
- ELAVL1 (ELAV like RNA binding protein 1)
- FBXO5 (F-box protein 5)
- INCENP (inner centromere protein)
- KIF1B (kinesin family member 1B)
- KIF1C (kinesin family member 1C)
- MYH9 (myosin heavy chain 9)
- MYO1C (myosin IC)
- NRF1 (nuclear respiratory factor 1)
- NUP93 (nucleoporin 93)
- PHLDB2 (pleckstrin homology like domain family B member 2)
- PLK1 (polo like kinase 1)
- RAB11A (RAB11A, member RAS oncogene family)
- RAB11B (RAB11B, member RAS oncogene family)
- RANBP2 (RAN binding protein 2)
- RANGAP1 (Ran GTPase activating protein 1)

Link: http://www.ncbi.nlm.nih.gov/gene/7813
